mitotic DNA damage checkpoint (GO:0044773)
Danio rerio, FishEnrichr library GO Biological Process 2018

Set type: genes annotated to a Gene Ontology biological process

Genes (21):
eme1 hus1 stk33 tipin msh6 chek2 mus81 dtl mre11a msh2 blm mrnip rad9b ccnd1 ticrr chek1 nbn eme2 id2a rad9a phkg1b
